Organism: Homo sapiens
Source: Enrichr library lncHUB lncRNA Co-Expression
Set type: genes whose expression correlates most with the named gene across public RNA-seq samples
Resource: https://amp.pharm.mssm.edu/lnchub/

Genes (100):
- VSTM4 (V-set and transmembrane domain containing 4)
- TMT1A (thiol methyltransferase 1A)
- REEP5 (receptor accessory protein 5)
- KHDRBS2 (KH RNA binding domain containing, signal transduction associated 2)
- WDR41 (WD repeat domain 41)
- C16orf89 (chromosome 16 open reading frame 89)
- AFF1 (ALF transcription elongation factor 1)
- FOXE1 (forkhead box E1)
- CLN5 (CLN5 lysosomal BMP synthase)
- SLC26A4 (solute carrier family 26 member 4)
- RIOX2 (ribosomal oxygenase 2)
- SERGEF (secretion regulating guanine nucleotide exchange factor)
- DMRT3 (doublesex and mab-3 related transcription factor 3)
- C22orf39 (chromosome 22 open reading frame 39)
- VEGFC (vascular endothelial growth factor C)
- SNX5 (sorting nexin 5)
- TXNL1 (thioredoxin like 1)
- IYD (iodotyrosine deiodinase)
- FAM167A (family with sequence similarity 167 member A)
- TG (thyroglobulin)
- SLC4A5 (solute carrier family 4 member 5)
- LIPG (lipase G, endothelial type)
- TSHR (thyroid stimulating hormone receptor)
- SFTA3 (surfactant associated 3)
- ST6GALNAC3 (ST6 N-acetylgalactosaminide alpha-2,6-sialyltransferase 3)
- HHEX (hematopoietically expressed homeobox)
- KCNJ15 (potassium inwardly rectifying channel subfamily J member 15)
- MUC15 (mucin 15, cell surface associated)
- PAX8 (paired box 8)
- SLC26A7 (solute carrier family 26 member 7)
- UST (uronyl 2-sulfotransferase)
- ZBTB2 (zinc finger and BTB domain containing 2)
- SDC2 (syndecan 2)
- CYRIA (CYFIP related Rac1 interactor A)
- RSPH6A (radial spoke head 6 homolog A)
- CPQ (carboxypeptidase Q)
- GRIN2C (glutamate ionotropic receptor NMDA type subunit 2C)
- MTCH1 (mitochondrial carrier 1)
- PLPP3 (phospholipid phosphatase 3)
- ST6GAL2 (ST6 beta-galactoside alpha-2,6-sialyltransferase 2)
- TMEM233 (transmembrane protein 233)
- SYTL3 (synaptotagmin like 3)
- OR2W3 (olfactory receptor family 2 subfamily W member 3)
- PEBP1 (phosphatidylethanolamine binding protein 1)
- DUOX2 (dual oxidase 2)
- PBX3 (PBX homeobox 3)
- KCNAB1 (potassium voltage-gated channel subfamily A regulatory beta subunit 1)
- HIRA (histone cell cycle regulator)
- TPMT (thiopurine S-methyltransferase)
- TMEM215 (transmembrane protein 215)
- LRRC2 (leucine rich repeat containing 2)
- PDE8B (phosphodiesterase 8B)
- GAL3ST3 (galactose-3-O-sulfotransferase 3)
- KCNJ16 (potassium inwardly rectifying channel subfamily J member 16)
- B3GNT9 (UDP-GlcNAc:betaGal beta-1,3-N-acetylglucosaminyltransferase 9)
- TCTN3 (tectonic family member 3)
- NALF2 (NALCN channel auxiliary factor 2)
- SNTA1 (syntrophin alpha 1)
- EIF2B2 (eukaryotic translation initiation factor 2B subunit beta)
- ST3GAL1 (ST3 beta-galactoside alpha-2,3-sialyltransferase 1)
- TMED4 (transmembrane p24 trafficking protein 4)
- PCSK2 (proprotein convertase subtilisin/kexin type 2)
- ESAM (endothelial cell adhesion molecule)
- LPCAT2 (lysophosphatidylcholine acyltransferase 2)
- DUOXA1 (dual oxidase maturation factor 1)
- CC2D2B (coiled-coil and C2 domain containing 2B)
- NPNT (nephronectin)
- TRMT9B (tRNA methyltransferase 9B (putative))
- FRMD3 (FERM domain containing 3)
- FSCN2 (fascin actin-bundling protein 2, retinal)
- HSPA5 (heat shock protein family A (Hsp70) member 5)
- DIO2 (iodothyronine deiodinase 2)
- GINM1 (glycosylated integral membrane protein 1)
- MT1F (metallothionein 1F)
- DUOX1 (dual oxidase 1)
- ADIG (adipogenin)
- TMEM243 (transmembrane protein 243)
- GOLGA8S (golgin A8 family member S)
- CRYBG3 (crystallin beta-gamma domain containing 3)
- PEF1 (penta-EF-hand domain containing 1)
- SORBS2 (sorbin and SH3 domain containing 2)
- C16orf46 (chromosome 16 open reading frame 46)
- TMEM50B (transmembrane protein 50B)
- GOLGA8B (golgin A8 family member B)
- MESD (mesoderm development LRP chaperone)
- SPRING1 (SREBF pathway regulator in golgi 1)
- SELENOV (selenoprotein V)
- TPO (thyroid peroxidase)
- LMO3 (LIM domain only 3)
- CTSB (cathepsin B)
- SLC25A29 (solute carrier family 25 member 29)
- INPP5J (inositol polyphosphate-5-phosphatase J)
- ADCY9 (adenylate cyclase 9)
- DIO1 (iodothyronine deiodinase 1)
- NKX2-1 (NK2 homeobox 1)
- ENTPD1 (ectonucleoside triphosphate diphosphohydrolase 1)
- DRC11 (dynein regulatory complex subunit 11)
- CLIC2 (CLIC family member 2)
- OTOS (otospiralin)
- LRRK2 (leucine rich repeat kinase 2)

Set: LINC01886
